optic atrophy 10
Danio rerio, Alliance of Genome Resources disease annotations

An optic atrophy characterized by early-onset optic neuropathy and mitochondrial defects that has material basis in homozygous or compound heterozygous mutation in the RTN4IP1 gene on chromosome 6q21.

Identifier: DOID:0111434
Synonyms: OPA10; optic atrophy 10 with or without ataxia, impaired intellectual development and seizures; OPTIC ATROPHY 10 WITH OR WITHOUT ATAXIA, INTELLECTUAL DISABILITY, AND SEIZURES; optic atrophy 10 with or without ataxia, mental retardation, and seizures; RTN4IP1-RELATED CONDITION; RTN4IP1-related disorders
Parent terms: is a autosomal dominant disease; is a intellectual disability; is a visual epilepsy; is a Ataxia; is a Hereditary Optic Atrophies
Evidence codes: IEA electronic annotation

Associated genes (1):
- rtn4ip1 (reticulon 4 interacting protein 1): implicated via orthology, IEA based on RTN4IP1 (Hsa)
